Gene list: pirimiphos methyl
Species: Homo sapiens
Database: Harmonizome dataset CTD Gene-Chemical Interactions
Description: An organic thiophosphate that is O,O-dimethyl O-pyrimidin-4-yl phosphorothioate substituted by a methyl group at position 6 and a diethylamino group at position 2. (Chemical Entities of Biological Interest Ontology, CHEBI_38843)
Link: http://ctdbase.org/detail.go?type=chem&acc=C014153
Set type: chemical
Association: gene-chemical associations by manual literature curation
Measurement: association by literature curation

Genes (12):
ACHE, ANPEP, CTSC, CTSD, CTSL, DPP6, ESR1, NR1I2, NR4A2, PREP, RNPEP, TPP1
